arachidonate biosynthesis III (6-desaturase, mammals)
Homo sapiens, Biocyc, Enrichment Map gene sets

Identifier: PWY-7592

Genes (13):
- ACSBG1 (acyl-CoA synthetase bubblegum family member 1)
- ACSBG2 (acyl-CoA synthetase bubblegum family member 2)
- ACSL1 (acyl-CoA synthetase long chain family member 1)
- ACSM3 (acyl-CoA synthetase medium chain family member 3)
- ACSM4 (acyl-CoA synthetase medium chain family member 4)
- ACSM5 (acyl-CoA synthetase medium chain family member 5)
- ACSM6 (acyl-CoA synthetase medium chain family member 6)
- ELOVL5 (ELOVL fatty acid elongase 5)
- ELOVL7 (ELOVL fatty acid elongase 7)
- FADS1 (fatty acid desaturase 1)
- FADS2 (fatty acid desaturase 2)
- HSD17B12 (hydroxysteroid 17-beta dehydrogenase 12)
- SLC27A2 (solute carrier family 27 member 2)
